proton-translocating NAD(P)+ transhydrogenase activity
Bos taurus, Gene Ontology annotations

Catalysis of the reaction: H+(in) + NAD+ + NADPH = H+(out) + NADH + NADP+.

Identifier: GO:0008750
Parent terms: is a proton transmembrane transporter activity; is a oxidoreduction-driven active transmembrane transporter activity; is a active monoatomic ion transmembrane transporter activity
Aspect: molecular function
Evidence codes: IEA electronic annotation; ISS sequence or structural similarity

Genes annotated directly (1):
- NNT (nicotinamide nucleotide transhydrogenase): enables, IEA; ISS
